BIOCARTA_PELP1_PATHWAY
Rattus norvegicus, MSigDB C2, Enrichment Map gene sets

Note: members projected from human orthologs

Genes (5):
Crebbp, Mapk1, Esr1, Mapk3, Pelp1
